Transcription factor: KLF6 (KLF transcription factor 6)
Species: Homo sapiens
Database: TransmiR v3, ChIP-seq

Level 1: binding at a predicted promoter (34):
- hsa-mir-197
- hsa-mir-7-3
- hsa-mir-153-1
- hsa-mir-486-1
- hsa-mir-652
- hsa-mir-6780a
- hsa-mir-4728
- hsa-mir-92b
- hsa-mir-933
- hsa-mir-4716
- hsa-mir-4712
- hsa-mir-4503
- hsa-mir-3064
- hsa-mir-4773-2
- hsa-mir-5047
- hsa-mir-6859-2
- hsa-mir-626
- hsa-mir-4706
- hsa-mir-3140
- hsa-mir-6529
- hsa-mir-4751
- hsa-mir-7161
- hsa-mir-6501
- hsa-mir-3978
- hsa-mir-1302-3
- hsa-mir-422a
- hsa-mir-6892
- hsa-mir-548al
- hsa-mir-591
- hsa-mir-4793
- hsa-mir-12136
- hsa-mir-4697
- hsa-mir-1302-10
- hsa-mir-7112

Level 2: binding at a promoter supported by high-throughput data (32):
hsa-mir-3680-1, hsa-mir-6779, hsa-mir-586, hsa-mir-4730, hsa-mir-1253, hsa-mir-6859-3, hsa-mir-589, hsa-mir-1292, hsa-mir-2909, hsa-mir-1248, hsa-mir-425, hsa-mir-6719, hsa-mir-4727, hsa-mir-5001, hsa-mir-6735, hsa-mir-191, hsa-mir-4461, hsa-mir-4779, hsa-mir-4485, hsa-mir-6780b, hsa-mir-6826, hsa-mir-5000, hsa-mir-6514, hsa-mir-1307, hsa-let-7i,
hsa-mir-5697, hsa-mir-4453, hsa-mir-6846, hsa-mir-762, hsa-mir-3157, hsa-mir-593, hsa-mir-1273d
